UTP6
Homo sapiens, miEAA, miRTarBase mature

microRNAs (45):
- hsa-let-7d-5p
- hsa-let-7b-5p
- hsa-miR-505-5p
- hsa-miR-4778-3p
- hsa-miR-4755-3p
- hsa-miR-6720-5p
- hsa-miR-588
- hsa-miR-3116
- hsa-miR-1253
- hsa-miR-4534
- hsa-miR-411-5p
- hsa-miR-3157-5p
- hsa-miR-580-3p
- hsa-miR-4781-3p
- hsa-miR-6812-3p
- hsa-miR-483-5p
- hsa-miR-4435
- hsa-miR-4793-3p
- hsa-miR-1255b-5p
- hsa-miR-6744-5p
- hsa-miR-502-5p
- hsa-miR-4474-5p
- hsa-miR-8086
- hsa-miR-193b-5p
- hsa-miR-7703
- hsa-miR-6770-5p
- hsa-miR-4716-5p
- hsa-miR-4252
- hsa-miR-6849-3p
- hsa-miR-372-5p
- hsa-miR-6512-3p
- hsa-miR-3187-3p
- hsa-miR-766-3p
- hsa-miR-8082
- hsa-miR-616-5p
- hsa-miR-371a-5p
- hsa-miR-1303
- hsa-miR-373-5p
- hsa-miR-30a-5p
- hsa-miR-548s
- hsa-miR-371b-5p
- hsa-miR-6832-5p
- hsa-miR-508-5p
- hsa-miR-1255a
- hsa-miR-197-3p
